# spinal disease

Organism: Mus musculus
Source: Rat Genome Database disease ontology annotations
Further genes annotated only to more specific terms: 2177
Evidence codes: IAGP association of genotype and phenotype; ISO sequence orthology

A bone disease that is located in the spine.

Genes annotated directly (3):
- Flnb (filamin, beta): ISO PMID:14991055
- Penk (preproenkephalin): ISO PMID:11501038
- Tsc1 (TSC complex subunit 1): IAGP from MouseDO

Identifier: DOID:0060564
Synonyms: spinal diseases
Parent terms: is a bone disease
Child terms with annotated genes: spondylocostal dysostosis (29); atelosteogenesis (2); dropped head syndrome (1); lethal congenital contracture syndrome (12); chronic recurrent multifocal osteomyelitis (10); autosomal recessive cerebral arteriopathy with subcortical infarcts and leukoencephalopathy 2 (1); vertebral hypersegmentation and orofacial anomalies (1); spondyloepimetaphyseal dysplasia (28); acromesomelic dysplasia, Maroteaux type (2); achondrogenesis type IA (1); X-linked spondyloepiphyseal dysplasia tarda (1); autosomal dominant osteopetrosis 2 (1); Klippel-Feil syndrome (8); KBG syndrome (6); spondylosis (6); high grade glioma (1807); spondylitis (45); Platybasia (2); Spinal Curvatures (338); Spinal Osteophytosis (1); Ossification of Posterior Longitudinal Ligament (2); Intervertebral Disc Displacement (18); Spinal Osteochondrosis (3)
